Organism: Homo sapiens
Source: DISEASES (Jensen lab), knowledge channel; confidence from 1 to 5

Genes annotated directly (1):
- PYGM (glycogen phosphorylase, muscle associated): confidence 5, MedlinePlus

Term: glycogen storage disease V
A glycogen storage disease that is characterized by onset of exercise intolerance and muscle cramps in childhood or adolescence and that has material basis in homozygous or compound heterozygous mutation in the PYGM gene, which encodes muscle glycogen phosphorylase, on chromosome 11q13.
Identifier: DOID:2746
Synonyms: glycogenosis 5; glycogen storage disease 5; Glycogen Storage Disease Type 5; glycogen storage disease type V; GSD5; GSD V
Parent terms: is a autosomal recessive disease; is a glycogen storage disease
